Organism: Arabidopsis thaliana
Source: Plant Cistrome DAP-seq (O'Malley et al. 2016)
Assay: DAP-seq on native, methylated leaf genomic DNA
Peaks: 6256
Target rule: peak summit from 1,000 bp upstream to 200 bp downstream of the gene start

Genes with a peak near their start (1901):
AAC2, AAE11, AAE17, AATP1, ABA4, ABCB11, ABCB13, ABCB6, ABCC3, ABCC4, ABCD1, ABCG18, ABCG23, ABCG9, ABCI14, ABI1, ACL5, ACO1, ACR8, ACR9, ACS, ACS11, ADF10, ADG1, AFP2,
AGD2, AGD6, AGL16, AGL18, AGL28, AGL62, AGO3, AGP31, AGP9, AILP1, AIP2, AIRP2, ALE1, ALIS1, ALL1, AMT1;2, APC2, AR401, ARA4, AREB3, ARF2, ARF3, ARK2, ARL2, ARO1,
ARR15, ASD2, ASHH1, ASY3, AT-HSFA7B, AT1G01305, AT1G01500, AT1G01830, AT1G01840, AT1G02040, AT1G02070, AT1G02074, AT1G02150, AT1G02391, AT1G02610, AT1G02620, AT1G03040, AT1G03280, AT1G03365, AT1G03620, AT1G03720, AT1G04330, AT1G04500, AT1G04684, AT1G05140,
AT1G05675, AT1G05740, AT1G06020, AT1G06149, AT1G06210, AT1G06360, AT1G06475, AT1G06690, AT1G06810, AT1G07120, AT1G07200, AT1G07280, AT1G07300, AT1G07473, AT1G07476, AT1G07520, AT1G07650, AT1G07680, AT1G07690, AT1G07700, AT1G08165, AT1G08315, AT1G08670, AT1G08890, AT1G08940,
AT1G09040, AT1G09300, AT1G09500, AT1G09812, AT1G10040, AT1G10050, AT1G10095, AT1G10120, AT1G11030, AT1G11270, AT1G11470, AT1G11710, AT1G12000, AT1G12310, AT1G12320, AT1G12440, AT1G12660, AT1G12760, AT1G12800, AT1G12805, AT1G12810, AT1G13030, AT1G13230, AT1G13310, AT1G13380,
AT1G13480, AT1G13485, AT1G13670, AT1G14040, AT1G14340, AT1G14518, AT1G14686, AT1G14770, AT1G14950, AT1G14970, AT1G15240, AT1G15330, AT1G15370, AT1G15450, AT1G15885, AT1G16022, AT1G16670, AT1G17360, AT1G17570, AT1G18210, AT1G19000, AT1G19010, AT1G19320, AT1G19370, AT1G19540,
AT1G19600, AT1G20530, AT1G20550, AT1G20800, AT1G20810, AT1G20870, AT1G21090, AT1G21475, AT1G21528, AT1G21530, AT1G21660, AT1G21740, AT1G21960, AT1G22065, AT1G22440, AT1G22610, AT1G22882, AT1G23700, AT1G23910, AT1G24130, AT1G24480, AT1G25320, AT1G25500, AT1G26200, AT1G26540,
AT1G26680, AT1G26930, AT1G27050, AT1G27135, AT1G27170, AT1G27330, AT1G27385, AT1G27595, AT1G27690, AT1G27752, AT1G27900, AT1G28060, AT1G28090, AT1G28395, AT1G29240, AT1G29530, AT1G29540, AT1G29670, AT1G29730, AT1G29850, AT1G29950, AT1G29951, AT1G29952, AT1G29965, AT1G30016,
AT1G30550, AT1G30600, AT1G31250, AT1G31310, AT1G32470, AT1G33480, AT1G33830, AT1G33950, AT1G34030, AT1G34320, AT1G34560, AT1G36070, AT1G36095, AT1G36920, AT1G36925, AT1G36942, AT1G44020, AT1G44542, AT1G44674, AT1G44740, AT1G45332, AT1G45403, AT1G48200, AT1G48210, AT1G48220,
AT1G48530, AT1G48540, AT1G48670, AT1G49230, AT1G49580, AT1G50380, AT1G51130, AT1G51340, AT1G51520, AT1G51730, AT1G52130, AT1G52190, AT1G52820, AT1G53325, AT1G53430, AT1G53633, AT1G53705, AT1G54020, AT1G54310, AT1G54460, AT1G55210, AT1G55525, AT1G55590, AT1G55660, AT1G55800,
AT1G55840, AT1G56418, AT1G58037, AT1G58590, AT1G58602, AT1G59453, AT1G59535, AT1G61105, AT1G61400, AT1G61700, AT1G62030, AT1G62085, AT1G62220, AT1G62350, AT1G62500, AT1G63110, AT1G63510, AT1G63520, AT1G63730, AT1G63740, AT1G64195, AT1G64235, AT1G64355, AT1G64580, AT1G64850,
AT1G64920, AT1G65780, AT1G66070, AT1G66235, AT1G67410, AT1G67420, AT1G67470, AT1G67623, AT1G67720, AT1G67800, AT1G67855, AT1G68140, AT1G68380, AT1G68400, AT1G68430, AT1G68500, AT1G68585, AT1G68935, AT1G69030, AT1G69420, AT1G69485, AT1G69580, AT1G69900, AT1G69910, AT1G69990,
AT1G70130, AT1G70270, AT1G70944, AT1G70960, AT1G70985, AT1G71110, AT1G71420, AT1G71430, AT1G71870, AT1G72416, AT1G72600, AT1G72960, AT1G73350, AT1G73380, AT1G73510, AT1G73610, AT1G73875, AT1G73900, AT1G74010, AT1G74790, AT1G75295, AT1G75810, AT1G75891, AT1G76110, AT1G76190,
AT1G76250, AT1G76270, AT1G76360, AT1G76620, AT1G76800, AT1G77040, AT1G77145, AT1G77400, AT1G77750, AT1G77885, AT1G77890, AT1G78820, AT1G78865, AT1G78940, AT1G79170, AT1G79470, AT1G80140, AT1G80245, AT1G80450, AT1G80620, AT1G80640, AT1G80810, AT2G01010, AT2G01020, AT2G01021,
AT2G01023, AT2G01210, AT2G01220, AT2G01275, AT2G01410, AT2G01422, AT2G01913, AT2G01990, AT2G02880, AT2G03250, AT2G03570, AT2G03780, AT2G03822, AT2G04045, AT2G04050, AT2G04675, AT2G05270, AT2G05580, AT2G07687, AT2G10260, AT2G10537, AT2G10940, AT2G11620, AT2G13295, AT2G13720,
AT2G13900, AT2G14270, AT2G14690, AT2G14692, AT2G14830, AT2G14870, AT2G14878, AT2G15240, AT2G15320, AT2G15830, AT2G15900, AT2G16580, AT2G16594, AT2G16880, AT2G16881, AT2G16980, AT2G17442, AT2G18590, AT2G18780, AT2G18920, AT2G18930, AT2G19010, AT2G19210, AT2G19540, AT2G19572,
AT2G19660, AT2G19700, AT2G19710, AT2G19850, AT2G20030, AT2G20100, AT2G20550, AT2G21080, AT2G21670, AT2G21680, AT2G22482, AT2G22520, AT2G22660, AT2G22900, AT2G22941, AT2G23780, AT2G23790, AT2G23940, AT2G24230, AT2G24395, AT2G24440, AT2G24545, AT2G24755, AT2G25250, AT2G25460,
AT2G25650, AT2G26380, AT2G26440, AT2G26511, AT2G27060, AT2G27090, AT2G27130, AT2G27140, AT2G27390, AT2G27500, AT2G28270, AT2G28310, AT2G28410, AT2G28480, AT2G29210, AT2G29790, AT2G30032, AT2G30050, AT2G30450, AT2G30650, AT2G30700, AT2G30933, AT2G30940, AT2G30984, AT2G31390,
AT2G31432, AT2G32000, AT2G32110, AT2G32150, AT2G32190, AT2G32240, AT2G32275, AT2G32487, AT2G32760, AT2G32820, AT2G32850, AT2G32970, AT2G33840, AT2G34080, AT2G34186, AT2G34190, AT2G34240, AT2G34340, AT2G34400, AT2G34585, AT2G34670, AT2G35730, AT2G35733, AT2G35736, AT2G35820,
AT2G36340, AT2G36500, AT2G36570, AT2G36650, AT2G36695, AT2G36710, AT2G36780, AT2G36792, AT2G37030, AT2G37050, AT2G37100, AT2G37600, AT2G37610, AT2G37690, AT2G37910, AT2G37930, AT2G38090, AT2G38370, AT2G38900, AT2G38920, AT2G39410, AT2G39630, AT2G39910, AT2G39980, AT2G40081,
AT2G40110, AT2G40233, AT2G40290, AT2G40910, AT2G41550, AT2G41640, AT2G41710, AT2G41835, AT2G42170, AT2G42320, AT2G42360, AT2G42730, AT2G42970, AT2G42975, AT2G43120, AT2G43160, AT2G43440, AT2G43730, AT2G43795, AT2G43945, AT2G43990, AT2G44000, AT2G44210, AT2G44430, AT2G44700,
AT2G45340, AT2G45750, AT2G46200, AT2G46250, AT2G46420, AT2G46900, AT2G47120, AT2G47250, AT2G47610, AT2G47670, AT2G47790, AT2G47960, AT2G48030, AT3G01060, AT3G01202, AT3G01310, AT3G01450, AT3G01690, AT3G01750, AT3G02070, AT3G02490, AT3G02910, AT3G03000, AT3G03350, AT3G03700,
AT3G03828, AT3G04300, AT3G04545, AT3G04550, AT3G04590, AT3G04600, AT3G04732, AT3G05230, AT3G05327, AT3G05770, AT3G06070, AT3G06145, AT3G06340, AT3G06390, AT3G06590, AT3G06770, AT3G06778, AT3G07180, AT3G07290, AT3G07320, AT3G07450, AT3G07500, AT3G08030, AT3G08600, AT3G08610,
AT3G08620, AT3G09310, AT3G09340, AT3G09380, AT3G09800, AT3G09970, AT3G10330, AT3G10526, AT3G10930, AT3G11180, AT3G11402, AT3G12730, AT3G12760, AT3G12870, AT3G12880, AT3G13240, AT3G13525, AT3G13630, AT3G13820, AT3G13930, AT3G13980, AT3G13990, AT3G14170, AT3G14560, AT3G14730,
AT3G14780, AT3G14840, AT3G14870, AT3G15280, AT3G15290, AT3G15300, AT3G15357, AT3G15395, AT3G15480, AT3G15490, AT3G15870, AT3G16280, AT3G17080, AT3G17120, AT3G17155, AT3G17190, AT3G17270, AT3G17490, AT3G17580, AT3G18450, AT3G18900, AT3G19030, AT3G19035, AT3G19085, AT3G19540,
AT3G20490, AT3G20730, AT3G21600, AT3G21710, AT3G22022, AT3G22072, AT3G22580, AT3G23420, AT3G23680, AT3G23685, AT3G23930, AT3G24110, AT3G24420, AT3G24517, AT3G24518, AT3G24535, AT3G25190, AT3G25233, AT3G25240, AT3G25290, AT3G25810, AT3G27027, AT3G27325, AT3G27400, AT3G27416,
AT3G27420, AT3G27809, AT3G27835, AT3G27884, AT3G28155, AT3G28540, AT3G28550, AT3G29633, AT3G30220, AT3G30230, AT3G30345, AT3G32036, AT3G33528, AT3G33530, AT3G41761, AT3G43150, AT3G43490, AT3G43900, AT3G44140, AT3G44220, AT3G44440, AT3G44830, AT3G45160, AT3G45285, AT3G45390,
AT3G45400, AT3G46240, AT3G46690, AT3G46720, AT3G47150, AT3G47910, AT3G48060, AT3G48131, AT3G48425, AT3G48440, AT3G48510, AT3G48840, AT3G48980, AT3G49055, AT3G49142, AT3G49150, AT3G49930, AT3G49950, AT3G50350, AT3G50420, AT3G50430, AT3G50550, AT3G50650, AT3G50808, AT3G51075,
AT3G51150, AT3G51290, AT3G51720, AT3G51870, AT3G52230, AT3G52260, AT3G52520, AT3G52550, AT3G52900, AT3G53070, AT3G53190, AT3G53560, AT3G54080, AT3G54270, AT3G54290, AT3G54500, AT3G54510, AT3G54680, AT3G54740, AT3G54780, AT3G56430, AT3G56760, AT3G56890, AT3G57072, AT3G57120,
AT3G57157, AT3G57400, AT3G57450, AT3G57710, AT3G57720, AT3G57830, AT3G57950, AT3G57958, AT3G57990, AT3G58210, AT3G58420, AT3G58720, AT3G58800, AT3G58880, AT3G58890, AT3G59150, AT3G59440, AT3G59580, AT3G59660, AT3G59670, AT3G59850, AT3G59926, AT3G60450, AT3G60690, AT3G61010,
AT3G61790, AT3G61820, AT3G61825, AT3G61920, AT3G61950, AT3G62040, AT3G62050, AT3G62270, AT3G62336, AT3G62620, AT3G62820, AT3G62970, AT3G63070, AT3G63340, AT3G63510, AT3G66652, AT4G00130, AT4G00270, AT4G00305, AT4G00320, AT4G00880, AT4G00890, AT4G00910, AT4G01130, AT4G01455,
AT4G01593, AT4G01600, AT4G02200, AT4G02410, AT4G02620, AT4G02630, AT4G02860, AT4G03635, AT4G04180, AT4G04200, AT4G04315, AT4G04601, AT4G04670, AT4G04972, AT4G04985, AT4G05060, AT4G05220, AT4G06490, AT4G08035, AT4G08039, AT4G08170, AT4G08176, AT4G08260, AT4G08990, AT4G09130,
AT4G09160, AT4G09500, AT4G09880, AT4G10480, AT4G10630, AT4G10650, AT4G11211, AT4G11440, AT4G11550, AT4G11950, AT4G12820, AT4G12825, AT4G13550, AT4G13710, AT4G13720, AT4G13730, AT4G14090, AT4G14096, AT4G14548, AT4G14820, AT4G14920, AT4G14930, AT4G15260, AT4G15660, AT4G15670,
AT4G15700, AT4G16140, AT4G16270, AT4G16451, AT4G16695, AT4G17280, AT4G17565, AT4G17810, AT4G17960, AT4G17998, AT4G18220, AT4G18372, AT4G18425, AT4G18465, AT4G18690, AT4G18870, AT4G19160, AT4G19180, AT4G19200, AT4G19440, AT4G19550, AT4G20190, AT4G21240, AT4G21910, AT4G22160,
AT4G22212, AT4G22900, AT4G23520, AT4G23930, AT4G24050, AT4G24060, AT4G24160, AT4G24300, AT4G24310, AT4G24710, AT4G25433, AT4G25835, AT4G25980, AT4G26180, AT4G26540, AT4G26675, AT4G26701, AT4G26710, AT4G26950, AT4G27435, AT4G27560, AT4G27740, AT4G27852, AT4G28030, AT4G28150,
AT4G28290, AT4G28650, AT4G28690, AT4G28811, AT4G28940, AT4G29033, AT4G29035, AT4G29100, AT4G29270, AT4G29590, AT4G29600, AT4G29620, AT4G29640, AT4G29650, AT4G29735, AT4G30350, AT4G30770, AT4G30825, AT4G31030, AT4G31240, AT4G31248, AT4G31280, AT4G31360, AT4G31460, AT4G31620,
AT4G31740, AT4G32140, AT4G32350, AT4G32600, AT4G33110, AT4G33160, AT4G33440, AT4G33890, AT4G34881, AT4G35380, AT4G35720, AT4G35987, AT4G36140, AT4G36270, AT4G37180, AT4G37550, AT4G37660, AT4G37710, AT4G37860, AT4G38780, AT4G38781, AT4G38790, AT4G39040, AT4G39230, AT4G39700,
AT4G39720, AT4G39985, AT5G01020, AT5G01030, AT5G01110, AT5G01542, AT5G01660, AT5G01720, AT5G01732, AT5G02330, AT5G02570, AT5G02580, AT5G02700, AT5G02710, AT5G02930, AT5G03310, AT5G03560, AT5G03640, AT5G03820, AT5G03830, AT5G03870, AT5G03890, AT5G04238, AT5G04267, AT5G04310,
AT5G04350, AT5G04500, AT5G04980, AT5G05090, AT5G05365, AT5G05420, AT5G05510, AT5G05520, AT5G05790, AT5G05985, AT5G06130, AT5G06330, AT5G06370, AT5G06380, AT5G06570, AT5G06670, AT5G06685, AT5G06700, AT5G07040, AT5G07330, AT5G07360, AT5G07810, AT5G07940, AT5G08350, AT5G08480,
AT5G09345, AT5G09445, AT5G09460, AT5G09461, AT5G09462, AT5G09463, AT5G09800, AT5G09995, AT5G10010, AT5G10278, AT5G10290, AT5G10350, AT5G10570, AT5G10750, AT5G10820, AT5G10830, AT5G10970, AT5G10990, AT5G11130, AT5G11470, AT5G11990, AT5G12150, AT5G12460, AT5G12880, AT5G12890,
AT5G13100, AT5G13760, AT5G14120, AT5G14370, AT5G14495, AT5G14920, AT5G15640, AT5G15660, AT5G15670, AT5G15845, AT5G15948, AT5G15950, AT5G16010, AT5G16360, AT5G16410, AT5G16420, AT5G16450, AT5G16720, AT5G16950, AT5G16960, AT5G17080, AT5G17233, AT5G17270, AT5G17850, AT5G18260,
AT5G18310, AT5G18600, AT5G19050, AT5G19060, AT5G19390, AT5G19700, AT5G19830, AT5G20120, AT5G20700, AT5G20810, AT5G20860, AT5G21080, AT5G21090, AT5G21105, AT5G22210, AT5G22270, AT5G22310, AT5G22430, AT5G22550, AT5G22780, AT5G22810, AT5G23155, AT5G23360, AT5G23370, AT5G23460,
AT5G24155, AT5G24390, AT5G24430, AT5G24593, AT5G24620, AT5G24880, AT5G25050, AT5G25280, AT5G25410, AT5G25475, AT5G25640, AT5G26080, AT5G26090, AT5G26300, AT5G26330, AT5G26620, AT5G26730, AT5G27889, AT5G27890, AT5G27930, AT5G28090, AT5G28237, AT5G28520, AT5G29054, AT5G33370,
AT5G35450, AT5G35580, AT5G35603, AT5G35945, AT5G35970, AT5G36190, AT5G37220, AT5G37310, AT5G37478, AT5G37730, AT5G37840, AT5G37980, AT5G38000, AT5G38155, AT5G38160, AT5G38790, AT5G39380, AT5G39870, AT5G39880, AT5G40470, AT5G40540, AT5G40700, AT5G40710, AT5G40855, AT5G40860,
AT5G40960, AT5G40970, AT5G40980, AT5G41050, AT5G41060, AT5G41380, AT5G41390, AT5G41605, AT5G41612, AT5G41620, AT5G41750, AT5G41760, AT5G42200, AT5G42203, AT5G42360, AT5G42430, AT5G42504, AT5G42570, AT5G42680, AT5G42720, AT5G44260, AT5G44306, AT5G44578, AT5G44720, AT5G45000,
AT5G45180, AT5G45320, AT5G45910, AT5G45920, AT5G46310, AT5G46874, AT5G47180, AT5G47260, AT5G47540, AT5G47790, AT5G47800, AT5G48175, AT5G48190, AT5G48465, AT5G48640, AT5G48650, AT5G48657, AT5G48660, AT5G48680, AT5G48800, AT5G49280, AT5G49320, AT5G49334, AT5G49350, AT5G49410,
AT5G50010, AT5G50011, AT5G50012, AT5G50090, AT5G50290, AT5G50780, AT5G50915, AT5G51190, AT5G51250, AT5G51570, AT5G51880, AT5G52430, AT5G52882, AT5G53030, AT5G53144, AT5G53486, AT5G53740, AT5G53750, AT5G53880, AT5G54210, AT5G54480, AT5G54950, AT5G55140, AT5G55507, AT5G55750,
AT5G55830, AT5G56040, AT5G56100, AT5G56365, AT5G56440, AT5G56480, AT5G56520, AT5G56790, AT5G56890, AT5G57060, AT5G57330, AT5G57567, AT5G57840, AT5G57887, AT5G58110, AT5G58390, AT5G59105, AT5G59460, AT5G59840, AT5G59900, AT5G60090, AT5G60250, AT5G60470, AT5G60610, AT5G60650,
AT5G60966, AT5G61190, AT5G61412, AT5G62560, AT5G62576, AT5G62800, AT5G62910, AT5G63063, AT5G63100, AT5G63135, AT5G63180, AT5G63820, AT5G65000, AT5G65005, AT5G65600, AT5G65660, AT5G65687, AT5G65980, AT5G66220, AT5G66230, AT5G66530, AT5G66535, AT5G66817, AT5G67170, AT5G67430,
AT5G67460, AT5G67490, ATARD2, ATAUX2-11, ATBFRUCT1, ATDAD1, ATG18D, ATG18G, AtHB23, ATK2, AtkdsA1, ATLP-1, ATMND1, ATMPK13, B ALPHA, BAG2, BAK1, BAM5, BBX13, BEH3, BGAL9, BGLU12, BGLU28, BGLU7, BG_PPAP,
BIK1, BLT, BNS, BPC3, BRIZ1, BRL1, BS1, bZIP, BZIP27, bZIP4, bZIP5, BZIP9, BZO1, CAD1, CAND1, CAT4, CB5-C, CBF4, CBSX5, CCB1, CCMH, CCP2, CCP3, CCR1, CDPK6,
CERK1, CESA1, CH1, CHR11, CHR38, CHX18, CHX21, CID12, CID4, CIL, CKA1, CKX6, CLE16, CLE19, CLE25, CLE26, CLE41, CLE45, CLE9, CLO4, CLPB2, CLPB4, CLT1, CNGC14, CNGC15,
CNX1, CO, CPK1, CPK25, CPL3, cPT8, CPUORF7, CRCK1, CRF1, CRK27, CRR2, CRR6, CSLA01, CSLD2, CSLG2, CSP3, CSTF77, CUC1, CUC3, CUL1, CYCA1;2, CYCB1;3, CYCB2;4, CYCB3;1, CYCD3;1,
CYCP4;1, CYP702A8, CYP705A12, CYP706A4, CYP709B1, CYP722A1, CYP78A8, DAG1, DAR2, DBP1, DCL1, DCL3, DDI1, DFD, DGK7, DGR1, DIN2, DJ1A, DPE1, DPMS3, DRNL, DRT101, DSEL, DSK2, DWA2,
DXR, DYL1, EBS3, EC1.2, ECA1, ECA4, ECIP1, ECP63, EDA14, EDA21, EDA32, EDL3, EDR1, EFE, EIF4A-2, EIF4A1, ELF4, ELF6, EMB1030, EMB1080, emb1129, emb1138, emb1427, emb1441, EMB1444,
EMB1467, EMB1865, EMB2279, EMB2369, emb2742, EMB2752, EMB2794, EMB3011, ENODL12, ENODL16, ENODL4, EPS1, ERD6, EXO70H4, EXPA14, EXPB3, EXT3, F8H, FAD2, FAP2, FAS2, FBA4, FBH2, FBH3, Fes1A,
FLA17, FLS6, FOA1, FOLK, FRS4, FRS5, FtsHi1, FUS9, FUT2, G6PD1, GA2OX4, GAD4, GAI, GAPA-2, GASA3, GATA23, GATA6, GATL2, GGR, GH3.9, GH9C2, GID1A, GID1B, GLB1, GLL22,
GLR2.2, GLU1, GLX2-1, GLYI8, GMII, GOS11, GPX2, GRI, GS2, GSL12, GSTF11, GSTT2, GSTU10, GSTU25, GSTU3, GulLO4, GUS2, GUT15, GUT2, H2AXA, HAM4, HAT2, HB1, HB22, HB32,
HCF106, HCS1, HDA9, HDG1, HDG8, HEMG2, HGO, HIPP27, HIT3, HMGB6, HOL1, HP6, HSFB4, HSP1, HTB2, HTB4, IAA15, IAA16, IAGLU, ICDH, ICK3, IDD11, IDH-III, IDH-IV, IDH-VI,
IDN2, IIL1, IMPA-5, IMPA-6, IQD12, IQD14, iqd15, IQD25, iqd33, IQD5, IREG1, IREG2, ITPK4, JAL23, JMJ18, JMJD5, JP630, KCO3, KEA1, KIN10, KNAT7, KRP6, KT5, KUF1, KUP6,
LAC8, LACS3, LAG13, LBD7, LBO1, LCB1, LCR17, LCR23, LCR31, LCR7, LD, LDA, LEA, LEJ2, LGO, LigB, LKP2, LOG5, LOJ, LOL2, LON1, LOX6, LPP4, LSM2, LSM6A,
LTP5, LUG, LUH, M10, MAP65-7, MBD11, MBD9, MCA1, MCM5, MEE21, MEE23, MEE44, MEE65, MEE8, MEE9, MES16, MES19, MES3, MES5, MFDX1, MIPS3, MIR157a, MIR158b, MIR165b, MIR167c,
MIR168a, MIR390b, MIR395a, MIR395b, MIR396a, MIR397a, MIR398a, MIR399a, MIR407, MIR417, MIR418, MIR822, MIR867, MLO10, MLO2, MLP-300B, MMZ1, MOD1, MORF1, MPK1, MRD1, MS1, mSFC1, MSH4, MSI1,
MSL5, MT2A, MT2B, MTO2, MUB1, MVD1, MYB0, MYB104, MYB118, MYB19, MYB58, MYB68, MYB80, MYC3, MYR1, NAC005, NAC014, NAC032, NAC044, NAC045, NAC050, NAC070, NAC095, NAC096, NAC097,
NAC101, NAP, NAP1;3, NAP57, NAT7, NCLPP7, NCRK, NdhN, NDPK2, NET1D, NF-YB11, NF-YC7, NHL12, NIK1, NIMIN-2, NIP2;1, NKS1, NMD3, NodGS, NOL, NPC5, NRP1, NRPB10, NRPB9B, NRPD1A,
NRPE7, NRT2.7, NS1, NSP5, NUDT10, NUDX25, NUDX27, NUP1, NVL, OFP1, OFP17, OFP2, OLEO3, OMT1, OPR3, ORP4C, OTP43, OVA1, OXS2, PAP18, PAP2, PAP20, PAP29, PARP1, PBE1,
PBP1, PCR11, pde194, PDF1.2c, PDIL1-4, PDLP1, PER4, PEX11A, PEX14, PFD6, PGI1, PGK1, PGSIP3, PHO2, PHP, PHS2, PHT4;2, PID, PIF3, PIN3, PIN4, PIN6, PIP1C, PK1B, PLA-I{gamma}1,
PLA2-ALPHA, PLR1, PMI15, POR C, PP2-A10, PP2-A13, PP2-A2, PPC1, PPX2, PRA1.G2, PRE5, PRMT6, PROPEP2, PROPEP3, PSK1, PSK4, PSK5, PTAC18, PTI1-4, PTR1, PUB22, PUM2, PUM4, PUM7, PUP5,
PUP6, PUX3, PWD, PWP2, PXY, PYL4, PYL7, RAB8, RABA1d, RABA1i, RABA2c, RABA4B, RABA5E, RABH1c, RAD4, RAD9, RAP2.4, RBL14, RBP47C', RCI2A, RCY1, REM22, RFL1, RGF2, RGL2,
RHA2B, RHB1A, RHD6, RHM3, RIP1, RIP2, RIP4, RLK4, RLP38, RLP52, RLP55, ROC1, ROC7, ROXY1, RPA2, RPB5E, RPL12-B, RPL16A, RPL18AA, RPN10, RPS2, RPT5B, RR2, RR22, RSH2,
RTFL2, RTFL9, RUL1, RUXF, SAP130a, SAR1, SBI1, scpl20, scpl28, scpl3, SCPL45, SDG29, SDP6, SDR1, SDT, SE, SEN2, SERAT2;1, SERAT3;2, SERK5, SETH6, SFR2, SGR9, SHN1, SHV3,
SHW1, SIG4, SIR, SK13, SK41, SKIP5, sks17, SLAH1, SLD2, SLK2, SMO2-2, SNOR37-2, SOG1, SOL1, SPC98, SPH1, SPL5, SRF7, ST4C, STM, STN1, SUA, SULTR4;2, SUS6, SUT2,
SUT4, SUVR2, SWEET4, SYP112, SYP42, SYTB, TAS3b, TBL1, TBL14, TBL26, TBL28, TBL36, TBL43, TBP2, TCP4, TES, TET5, THA1, Tic20-V, Tic22-III, Tic22-IV, Tic32-IVa, TIM50, TIP, TLP-3,
TLP3, TMAC2, TMKL1, TMN6, TOC120, TOC132, TOE2, TOM20-3, TOPP6, TPR12, TPR16, TPR2, TRB2, TRM15, TRM24, TRN2, TT12, TT16, TTA2, TUB5, TYRDC, U2.4, UAP56a, UBC14, UBC29,
UBC35, UGE1, UGT71C3, UGT72E2, UGT73B3, UGT75B1, UGT76E1, UGT85A1, UGT85A5, UGT89B1, UMAMIT23, UMAMIT33, UPL7, UPS1, UVR3, VDAC2, VLN2, VLN4, VPS28-1, VPS35C, VPS46.2, WAVH1, WHY1, WIP1, WIP3,
WLIM2b, WOX13, WOX14, WOX4, WOX8, WRKY28, WRKY51, WRKY62, WRKY65, WRKY66, WRKY8, XBCP3, XCP1, XCP2, XIF, XIP1, XYL4, YSL3, ZFP1, ZFP8, ZIF1, ZIGA4, ZIP1, ZIP6, ZIP7,
ZPR1

Regulon: AT3G52440 binding targets
Family: C2C2dof
Product: Dof-type zinc finger DNA-binding family protein
GEO sample: GSM1925173
